Organism: Homo sapiens
Source: Harmonizome dataset GeneSigDB Published Gene Signatures
Set type: PubMedID
Association: gene-PubMedID associations by PubMedID of publication reporting gene signature
Measurement: association by data aggregation

Genes (60):
- HFE (homeostatic iron regulator)
- ATP2B1 (ATPase plasma membrane Ca2+ transporting 1)
- SLC5A4 (solute carrier family 5 member 4)
- FOXRED2 (FAD dependent oxidoreductase domain containing 2)
- AKAP6 (A-kinase anchoring protein 6)
- SLC25A32 (solute carrier family 25 member 32)
- MYL3 (myosin light chain 3)
- IPO13 (importin 13)
- HSPA1A (heat shock protein family A (Hsp70) member 1A)
- BSPRY (B-box and SPRY domain containing)
- GOSR1 (golgi SNAP receptor complex member 1)
- YKT6 (YKT6 vesicular SNARE protein)
- COLEC11 (collectin subfamily member 11)
- CATSPER2P1 (CATSPER2 pseudogene 1)
- CHMP2B (charged multivesicular body protein 2B)
- AP3B1 (adaptor related protein complex 3 subunit beta 1)
- SEC62 (SEC62 preprotein translocation factor)
- CDY1 (chromodomain Y-linked 1)
- SLC25A1 (solute carrier family 25 member 1)
- RIMS3 (regulating synaptic membrane exocytosis 3)
- SLCO2B1 (solute carrier organic anion transporter family member 2B1)
- SCAMP5 (secretory carrier membrane protein 5)
- ABCC5 (ATP binding cassette subfamily C member 5)
- SLC29A1 (solute carrier family 29 member 1 (Augustine blood group))
- DYNC1LI2 (dynein cytoplasmic 1 light intermediate chain 2)
- SLC30A3 (solute carrier family 30 member 3)
- DOP1B (DOP1 leucine zipper like protein B)
- AP2A2 (adaptor related protein complex 2 subunit alpha 2)
- CBY1 (chibby 1, beta catenin antagonist)
- CALU (calumenin)
- ATP5PB (ATP synthase peripheral stalk-membrane subunit b)
- PLSCR3 (phospholipid scramblase 3)
- SLC25A11 (solute carrier family 25 member 11)
- CD207 (CD207 molecule)
- GCA (grancalcin)
- KCNH7 (potassium voltage-gated channel subfamily H member 7)
- NPHS2 (NPHS2 stomatin family member, podocin)
- H3C6 (H3 clustered histone 6)
- ATP2B2 (ATPase plasma membrane Ca2+ transporting 2)
- DVL3 (dishevelled segment polarity protein 3)
- MOB4 (MOB family member 4, phocein)
- KDELR3 (KDEL endoplasmic reticulum protein retention receptor 3)
- CACNG4 (calcium voltage-gated channel auxiliary subunit gamma 4)
- ANXA7 (annexin A7)
- DNAJB6 (DnaJ heat shock protein family (Hsp40) member B6)
- MCFD2 (multiple coagulation factor deficiency 2, ER cargo receptor complex subunit)
- TMED5 (transmembrane p24 trafficking protein 5)
- BCS1L (BCS1 ubiquinol-cytochrome c reductase complex chaperone)
- TOMM20 (translocase of outer mitochondrial membrane 20)
- SSR1 (signal sequence receptor subunit 1)
- TEX10 (testis expressed 10)
- VAMP1 (vesicle associated membrane protein 1)
- KCNAB1 (potassium voltage-gated channel subfamily A regulatory beta subunit 1)
- CALR (calreticulin)
- CACNB2 (calcium voltage-gated channel auxiliary subunit beta 2)
- SLC2A9 (solute carrier family 2 member 9)
- VPS41 (VPS41 subunit of HOPS complex)
- FOLR1 (folate receptor alpha)
- PSRC1 (proline and serine rich coiled-coil 1)
- KCNMB1 (potassium calcium-activated channel subfamily M regulatory beta subunit 1)

Set: 18722011-SuppTable2n
Study: PMID:18722011
Link: http://genesigdb.org/genesigdb/signaturedetail.jsp?signatureId=18722011-SuppTable2n
